GO term: endoplasmic reticulum exit site
Species: Rattus norvegicus
Database: Gene Ontology annotations
Description: An endoplasmic reticulum part at which COPII-coated vesicles are produced.
Identifier: GO:0070971
Synonyms: ER exit site; transitional ER
Parent terms: is a cellular anatomical structure; part of endoplasmic reticulum
Aspect: cellular component
Evidence codes: IBA biological aspect of ancestor; IEA electronic annotation; ISO sequence orthology; ISS sequence or structural similarity

Genes annotated directly (16):
- Sar1b (secretion associated, Ras related GTPase 1B): is active in, ISS; IBA; IEA; ISO
- Sec16a (SEC16 homolog A, endoplasmic reticulum export factor): is active in, IBA | located in, IEA; ISO
- Sec16b (SEC16 homolog B, endoplasmic reticulum export factor): is active in, IBA | located in, ISS; IEA; ISO
- Tmed5 (transmembrane p24 trafficking protein 5): located in, ISS; ISO
- Sec24c (SEC24 homolog C, COPII component): is active in, IBA
- Sec23a (SEC23 A, COPII component): is active in, IBA | located in, IEA; ISO
- Plpp3 (phospholipid phosphatase 3): located in, ISS; ISO
- Sar1a (secretion associated, Ras related GTPase 1A): is active in, IEA; ISO
- Sec31a (SEC31 homolog A, COPII component): is active in, IBA | located in, ISS; ISO
- Mia2 (MIA SH3 domain ER export factor 2): is active in, IBA | located in, ISO
- Lrrk2 (leucine-rich repeat kinase 2): located in, IEA; ISO
- Sec24a (SEC24 homolog A, COPII component): is active in, IBA
- Surf4 (surfeit 4): is active in, ISO
- Pdcd6 (programmed cell death 6): located in, ISS; IEA; ISO
- Mppe1 (metallophosphoesterase 1): located in, ISS
- Preb (prolactin regulatory element binding): is active in, ISS; ISO

Genes annotated directly: located in, ISO (10):
Apob, Cdk1, Golga2, Mia3, Pdcd6ip, RT1-CE16, Sec23ip, Spdya, Tfg, Yipf5

Shown not to apply (2):
- Vapb (VAMP associated protein B and C): located in, ISO
- Vapa (VAMP associated protein A): located in, ISO
